# functional gastric disease

Organism: Rattus norvegicus
Source: Alliance of Genome Resources disease annotations
Evidence codes: IEA electronic annotation; IEP expression pattern

Associated genes (5):
- Crh (corticotropin releasing hormone): marker, IEP PMID:21589865
- Htr3a (5-hydroxytryptamine receptor 3A): implicated via orthology, IEA based on HTR3A (Hsa)
- Ifng (interferon gamma): marker, IEP PMID:28854971
- Il10 (interleukin 10): implicated via orthology, IEA based on IL10 (Hsa)
- Slc6a4 (solute carrier family 6 member 4): implicated via orthology, IEA based on SLC6A4 (Hsa)

Further genes annotated to more specific terms (1):
- Nos3 (nitric oxide synthase 3)

Identifier: DOID:1159
Parent terms: is a stomach disease
Child terms with annotated genes: gastroparesis (1)
